Organism: Homo sapiens
Source: LncTarD

Positively regulated targets (77):
- IDO1 (indoleamine 2,3-dioxygenase 1): Non-small cell lung cancer, ceRNA(miR-543), prognosis; PMID 34399782
- SLC34A2 (solute carrier family 34 member 2): Non-small cell lung cancer, ceRNA(miR-650), cell migration(+);cell invasion(+);cell metastasis(+); PMID 31585300
- SIRT1 (sirtuin 1): Cardiac arrest, ceRNA(miR-34a-3p), apoptosis process(-); Diabetic retinopathy, ceRNA(miR-34a), apoptosis process(-);NF-kB signaling pathway(-);inflammatory response(+); PMID 33569424, 30529346
- TPM1 (tropomyosin 1): Bladder urothelial carcinoma, cell proliferation(-);cell cycle(-);apoptosis process(+); PMID 30461333
- APAF1 (apoptotic peptidase activating factor 1): Laryngeal carcinoma, ceRNA(miR-23a), cell proliferation(+);apoptosis process(-);cell growth(+); PMID 31328388
- MTSS1 (MTSS I-BAR domain containing 1): Malignant glioma, ceRNA(miR-96-5p), cell proliferation(+);cell migration(+);cell invasion(+);cancer progression(+);cell metastasis(+); PMID 31545491
- ADH4 (alcohol dehydrogenase 4 (class II), pi polypeptide): Hepatocellular carcinoma, ceRNA(miR-664), cell proliferation(-); PMID 28374914
- AIFM2 (AIF family member 2, ferroptosis suppressor): T-cell lymphoblastic lymphoma, ceRNA(miR-214), cell growth(-); PMID 28534937
- E-cadherin: Melanoma, ceRNA(miR-21), cell growth(+);cell metastasis(+); PMID 31938020
- PIK3CA (phosphatidylinositol-4,5-bisphosphate 3-kinase catalytic subunit alpha): Temporal lobe epilepsy, PI3K/AKT/mTOR signaling pathway(+);apoptosis process(-);cell viability(+); PMID 33149593
- SMAD7 (SMAD family member 7): Pre-eclampsia, epithelial to mesenchymal transition(-); PMID 29361889
- SNAI1 (snail family transcriptional repressor 1): Kidney disease, cell injury(+);WNT/beta-catenin signaling pathway(+); PMID 31799068
- miR-219a-5p: Ovarian cancer, cell proliferation(-); PMID 31161607
- CDKN1A (cyclin dependent kinase inhibitor 1A): Cancer, transcriptional regulation, cell cycle(+);apoptosis process(-); PMID 34520792
- LRP6 (LDL receptor related protein 6): Nonalcoholic fatty liver disease, ceRNA(miR-21), mTOR signaling pathway(+); PMID 30711569
- HIF1A (hypoxia inducible factor 1 subunit alpha): Lung cancer, tumor malignant transformation(-); PMID 28263966
- NFKB1 (nuclear factor kappa B subunit 1): Breast cancer, cell growth(-);apoptosis process(+); Hepatocellular carcinoma, cell proliferation(-);apoptosis process(+); Gallbladder cancer, NF-kB signaling pathway(+); PMID 30556250, 27432655, 32633352
- ATG3 (autophagy related 3): Epithelial ovarian carcinoma, interact with mRNA, cell autophagy(-);tumorigenesis(-);cancer progression(-); PMID 28423647
- AFF1 (ALF transcription elongation factor 1): Gestational diabetes mellitus, ceRNA(miR-370-3p), cell proliferation(-);apoptosis process(+);angiogenesis(-);PI3K/AKT signaling pathway(-); PMID 30575893
- Caspase8: Psoriasis, ceRNA(miR-21), cell proliferation(-);apoptosis process(+); PMID 31660855
- PDCD4 (programmed cell death 4): Colorectal cancer, ceRNA(miR-141), chemoresistance(-); Ischemic stroke, ceRNA(miR-21), cell death(+); PMID 30119236, 29238035
- PPARG (peroxisome proliferator activated receptor gamma): Liver disease, ceRNA(miR-145), cell proliferation(+); PMID 34738631
- Nrf2: Diabetic retinopathy, ceRNA(miR-93), cell proliferation(+);apoptosis process(-);inflammatory response(-); PMID 32473920
- PDGFRA (platelet derived growth factor receptor alpha): Ovarian cancer, ceRNA(miR-421), cell proliferation(+);cell invasion(+);angiogenesis(+); PMID 31638182
- BRI3 (brain protein I3): Pancreatic neuroendocrine tumor, ceRNA(miR-183), cell growth(-);cell metastasis(-); PMID 29132136
- miR-770-5p: Hirschsprung's disease, cell migration(+);cell proliferation(+); PMID 29050236
- AKAP12 (A-kinase anchoring protein 12): Meningioma, ceRNA(miR-29c), cell cycle(+);cell migration(+);cell invasion(+);cell proliferation(+); PMID 33251130
- GDF15 (growth differentiation factor 15): Hepatocellular carcinoma, cell growth(-); Cancer, transcriptional regulation, cell proliferation(-); Epithelial ovarian cancer, cell proliferation(-);apoptosis process(+); PMID 26992211, 17569660, 24859196
- DKK2 (dickkopf Wnt signaling pathway inhibitor 2): Esophagus squamous cell carcinoma, ceRNA(miR-4261), cell proliferation(-);cell metastasis(-);cell invasion(-);WNT/beta-catenin signaling pathway(-);cancer progression(-); PMID 30990378
- GARS1 (glycyl-tRNA synthetase 1): Atherosclerosis, ceRNA(miR-26a), cell proliferation(-);apoptosis process(+); PMID 30745534
- E2F3 (E2F transcription factor 3): Gastric cancer, ceRNA(miR-141), cell proliferation(+); PMID 26233544
- SOCS6 (suppressor of cytokine signaling 6): Oral squamous cell carcinoma, ceRNA(miR-548d-3p), cell migration(-);apoptosis process(+); PMID 30809930
- MANF (mesencephalic astrocyte derived neurotrophic factor): Gallbladder cancer, cell proliferation(+);apoptosis process(-); PMID 32633352
- MDK (midkine): Hepatocellular carcinoma, ceRNA(miR-9-5p), cell growth(+);cell survival(+);cell metastasis(+); PMID 34781141
- LATS2 (large tumor suppressor kinase 2): Gallbladder cancer, cell proliferation(-);cell invasion(-); PMID 30282996
- AP1G1 (adaptor related protein complex 1 subunit gamma 1): Liver cancer, cell proliferation(-);cell invasion(-);cell cycle(-);PI3K/AKT signaling pathway(-); PMID 30840267
- SOCS5 (suppressor of cytokine signaling 5): Oral squamous cell carcinoma, ceRNA(miR-548d-3p), cell migration(-);apoptosis process(+); PMID 30809930
- HOXA11 (homeobox A11): Multiple myeloma, ceRNA(miR-181a), cancer progression(-); PMID 30134227
- KRT14 (keratin 14): Idiopathic pulmonary fibrosis, cell migration(+); PMID 30185671
- miR-361-5p: Osteosarcoma, cancer progression(+);cell proliferation(+);cell migration(+);cell invasion(+); PMID 30624782
- PDHB (pyruvate dehydrogenase E1 subunit beta): Colorectal cancer, ceRNA(miR-103a-3p), cell proliferation(-);cell invasion(-); PMID 33118833
- HSPG2 (heparan sulfate proteoglycan 2): Breast cancer, angiogenesis(-); PMID 30278461
- CTNNB1 (catenin beta 1): Lung cancer, chemosensitivity(-);WNT/beta-catenin signaling pathway(-); PMID 26059239
- SKP2 (S-phase kinase associated protein 2): Non-small cell lung cancer, ceRNA(miR-3163), cell growth(-); PMID 26482610
- CDKN2A (cyclin dependent kinase inhibitor 2A): Atherosclerosis, ceRNA(miR-204), inflammatory response(+);apoptosis process(-); PMID 30672051
- TIGIT (T cell immunoreceptor with Ig and ITIM domains): Aplastic anemia, ceRNA(miR-23a), cell viability(-); PMID 30382432
- KLF4 (KLF transcription factor 4): Lung injury, ceRNA(miR-4262), PI3K/AKT signaling pathway(+);JAK/STAT signaling pathway(+); PMID 31184231
- ALG9 (ALG9 alpha-1,2-mannosyltransferase): Acute myeloid leukemia, ceRNA(miR-155), chemoresistance(-);cell proliferation(+);cell growth(+); PMID 32359033
- FOXO1 (forkhead box O1): Esophagus squamous cell carcinoma, ceRNA(miR-9), cancer progression(+);prognosis(-); Osteoarthritis, ceRNA(miR-361-5p), cell proliferation(-);apoptosis process(+); Hepatocellular carcinoma, ceRNA(miR-5195-3p), cell migration(+);cell viability(+);; PMID 28539329, 31888661, 34895065
- RB1 (RB transcriptional corepressor 1): Epithelial ovarian cancer, cell proliferation(-);apoptosis process(+); PMID 24859196
- EGR1 (early growth response 1): Kidney disease, ceRNA(miR-181a), fibrotic(+);inflammatory response(+); PMID 31195367
- TP63 (tumor protein p63): Idiopathic pulmonary fibrosis, alternative splicing, cell migration(+); PMID 30185671
- BRCA1 (BRCA1 DNA repair associated): Non-small cell lung cancer, ceRNA(miR-7-5p), apoptosis process(+); PMID 30280775
- ZEB1 (zinc finger E-box binding homeobox 1): Osteosarcoma, ceRNA(miR-127), cell growth(+);cell metastasis(+);apoptosis process(-);JNK/WNT signaling pathway(+); PMID 28636101
- ERP29 (endoplasmic reticulum protein 29): Hepatocellular carcinoma, ceRNA(miR-483-3p), cell proliferation(-);cell migration(-); PMID 31251997
- HDAC9 (histone deacetylase 9): Cardiac hypertrophy, ceRNA(miR-328-3p), cardiac hypertrophy(+); PMID 30679521
- FGFR2 (fibroblast growth factor receptor 2): Acute pancreatitis, ceRNA(miR-195-5p), NF-kB signaling pathway(-);inflammatory response(-);cell apoptosis(-); PMID 32856219
- MIR211 (microRNA 211): Cholangiocarcinoma, cell proliferation(+);cell migration(+);cell invasion(+);apoptosis process(-);cell viability(+);PI3K/AKT signaling pathway(+);AMPK signaling pathway(+); PMID 31124134
- QKI-5: Prostate cancer, ceRNA(miR-9-5p), cell proliferation(-);cell migration(-);cell invasion(-);apoptosis process(+);; PMID 30565858
- NLRP3 (NLR family pyrin domain containing 3): Atherosclerosis, apoptosis process(+); PMID 29024030
- SOX11 (SRY-box transcription factor 11): Hepatocellular carcinoma, ceRNA(miR-9-5p), cell growth(+);cell viability(+);apoptosis process(-); PMID 31531526
- YAP1 (Yes1 associated transcriptional regulator): Idiopathic pulmonary fibrosis, interact with protein, cell migration(+); PMID 30185671
- IGF1R (insulin like growth factor 1 receptor): Pulmonary hypertension, ceRNA(miR-328-3p), cell proliferation(+);apoptosis process(-); PMID 31477557
- STAT3 (signal transducer and activator of transcription 3): Idiopathic pulmonary fibrosis, interact with protein, cell migration(+); PMID 30185671
- HSPA5 (heat shock protein family A (Hsp70) member 5): Hepatocellular carcinoma, cell proliferation(-);apoptosis process(+); Gallbladder cancer, cell proliferation(+);apoptosis process(-); PMID 27432655, 32633352
- PHLPP1 (PH domain and leucine rich repeat protein phosphatase 1): Lung cancer, tumor malignant transformation(-); PMID 28263966
- GDNF (glial cell derived neurotrophic factor): Gastrointestinal system disease, ceRNA(miR-211-5p), apoptosis process(-);cell differentiation(+); PMID 30594782
- TERRA: Liver cancer, cell proliferation(+); PMID 33256840
- ATP4B (ATPase H+/K+ transporting subunit beta): Gastric cancer, ceRNA(miR-181a-5p), cell proliferation(+);cell migration(+);cell invasion(+);apoptosis process(-);cell growth(+); PMID 31584879
- PHLPP2 (PH domain and leucine rich repeat protein phosphatase 2): Urinary bladder cancer, ceRNA(miR-27a), cell invasion(-); PMID 30826633
- LRRK2 (leucine rich repeat kinase 2): Parkinson's disease, cell viability(-);apoptosis process(+); PMID 34643842
- HMGB1 (high mobility group box 1): Kidney injury, ceRNA(miR-129-5p), apoptosis process(+); Myocardial infarction, ceRNA(miR-22), cell injury(-); PMID 33175458, 30481260
- SOCS3 (suppressor of cytokine signaling 3): Gastric adenocarcinoma, ceRNA(miR-665), Fak/Src signaling pathway(+);tumor growth(+);cell proliferation(+);cell migration(+);epithelial to mesenchymal transition(+); PMID 31650535
- SMARCB1 (SWI/SNF related BAF chromatin remodeling complex subunit B1): Malignant glioma, ceRNA(miR-6088), cell proliferation(-);cell metastasis(-);epithelial to mesenchymal transition(-); PMID 32420340
- PTEN (phosphatase and tensin homolog): Pulmonary hypertension, ceRNA(miR-21), cell proliferation(+);cell migration(+); Malignant glioma, ceRNA(miR-19a-3p), cell proliferation(-);cell migration(-);cell invasion(-); Urinary bladder cancer, ceRNA(miR-494), cell proliferation(-);apoptosis process(+);cancer progression(-); Ovarian cancer, cell proliferation(+);cell invasion(+);cell migration(+);apoptosis process(+); PMID 29198701, 28276316, 31294463, 30310931
- HDAC7 (histone deacetylase 7): Metabolic syndrome, ceRNA(miR-140-5p), cell protection(+); PMID 26898430
- CDH2 (cadherin 2): Hepatocellular carcinoma, epithelial to mesenchymal transition(+); PMID 30037433

Negatively regulated targets (56):
- MYC (MYC proto-oncogene, bHLH transcription factor): Urinary bladder cancer, phosphorylation, cell invasion(-); PMID 30826633
- MIR93 (microRNA 93): Malignant glioma, sponge, cell growth(-);PI3K/AKT signaling pathway(-); Diabetic retinopathy, cell proliferation(+);apoptosis process(-);inflammatory response(-); PMID 28791407, 32473920
- BCL2L1 (BCL2 like 1): Cancer, transcriptional regulation, cell cycle(+);apoptosis process(-); PMID 34520792
- PI3K: Endometrial carcinoma, interact with protein, tumorigenesis(-);cancer progression(-);PI3K signaling pathway(-); Pancreatic cancer, tumor-suppressive function(-); PMID 29094270, 28320094
- NLRC5 (NLR family CARD domain containing 5): Rheumatoid arthritis, inflammatory response(-); PMID 30644097
- miR-345-3p: Gestational diabetes mellitus, cancer progression(+); PMID 31656536
- VEGFA (vascular endothelial growth factor A): Osteoarthritis, angiogenesis(-); PMID 26090403
- TP73 (tumor protein p73): Idiopathic pulmonary fibrosis, cell differentiation(-); PMID 30185671
- EN2 (engrailed homeobox 2): Prostate cancer, cell viability(-);cell migration(+);cell invasion(+);tumorigenesis(-); PMID 31790140
- ABCB1 (ATP binding cassette subfamily B member 1): Chronic myeloid leukemia, chemoresistance(+);cell proliferation(-);apoptosis process(+); PMID 28190319
- MIR200A (microRNA 200a): Lung cancer, histone modification, epithelial to mesenchymal transition(+); PMID 27852821
- HEY1 (hes related family bHLH transcription factor with YRPW motif 1): Idiopathic pulmonary fibrosis, cell differentiation(-); PMID 30185671
- miR-21-5p: Cervical cancer, cell proliferation(-);apoptosis process(+); Chronic myeloid leukemia, sponge, chemoresistance(+);cell proliferation(-);apoptosis process(+); Cervical cancer, sponge, cancer progression(-); Lung cancer, sponse, chemoresistance(+); PMID 26574780, 28190319, 32154165, 30417217
- MIR141 (microRNA 141): Lung cancer, histone modification, epithelial to mesenchymal transition(+); Gastric cancer, sponge, tumor malignant transformation(+);prognosis(-); PMID 27852821, 30447342; Rheumatoid arthritis, transcriptional regulation, AKT/mTOR signaling pathway(-); PMID 31411001
- ABCC1 (ATP binding cassette subfamily C member 1 (ABCC1 blood group)): Chronic myeloid leukemia, chemoresistance(+);cell proliferation(-);apoptosis process(+); PMID 28190319
- Caspase9: Chronic obstructive pulmonary disease, cell proliferation(-);apoptosis process(+); PMID 33365060
- TGFB1 (transforming growth factor beta 1): Osteosarcoma, cell growth(-);cell metastasis(-); Colorectal adenocarcinoma, cell proliferation(+);apoptosis process(-); Hepatocellular carcinoma, cell proliferation(+);cell invasion(+);cell migration(+); PMID 29198132, 30556866, 31089680
- CASP9 (caspase 9): Renal cell carcinoma, apoptosis process(+);mitochondrial signaling pathway(+); PMID 26223924
- MIR182 (microRNA 182): Thyroid carcinoma, sponge, radiosensitivity(+); PMID 30021359
- miR-147: Chronic myeloid leukemia, sponge, JAK/STAT signaling pathway(-);cell proliferation(-);apoptosis process(+); Atherosclerosis, sponge, cell viability(+);cell migration(+);apoptosis process(-);WNT/beta-catenin signaling pathway(+);JAK/STAT signaling pathway(+); PMID 30072211, 31863691
- BMP4 (bone morphogenetic protein 4): Multiple myeloma, transcriptional regulation, cell differentiation(+); PMID 25753650
- miR-125a-5p: Immune thrombocytopenia, sponge, immune response(+); PMID 27522004
- TRIB2 (tribbles pseudokinase 2): Osteoarthritis, cell differentiation(-); PMID 31376524
- IL-1ª┬: Temporal lobe epilepsy, PI3K/AKT/mTOR signaling pathway(-);apoptosis process(-);cell viability(+); PMID 33149593
- MIR200B (microRNA 200b): Lung cancer, histone modification, epithelial to mesenchymal transition(+); PMID 27852821
- IL1B (interleukin 1 beta): Sepsis, apoptosis process(+);inflammatory response(+);NF-kB signaling pathway(+); PMID 33040826
- TRAF3 (TNF receptor associated factor 3): Cholangiocarcinoma, sponge, cell viability(+);apoptosis process(-);NF-kB signaling pathway(+); PMID 31539122
- ILF3 (interleukin enhancer binding factor 3): Hepatocellular carcinoma, interact with protein, tumor-suppressive function(-); Hepatocellular carcinoma, cell autophagy(-); PMID 26647875, 31144362
- MIR223 (microRNA 223): Atherosclerosis, sponge, apoptosis process(+); PMID 29024030
- MIR146A (microRNA 146a): Ankylosing spondylitis, sponge, inflammatory response(+); PMID 31894531
- SPHK1 (sphingosine kinase 1): Colorectal adenocarcinoma, cell proliferation(+);apoptosis process(-); PMID 30556866
- ICAM1 (intercellular adhesion molecule 1): Atherosclerosis, cell viability(+);cell migration(+);apoptosis process(-);WNT/beta-catenin signaling pathway(+);JAK/STAT signaling pathway(+); PMID 31863691
- miR-145-5p: Pulmonary tuberculosis, sponge, colony formation(-);apoptosis process(+); PMID 33035634
- BMI1 (BMI1 proto-oncogene, polycomb ring finger): Cholangiocarcinoma, cell invasion(+);cell proliferation(+);cell growth(+);cell migration(+);cell metastasis(+);epithelial to mesenchymal transition(+); PMID 31119760
- miR-218: Chronic obstructive pulmonary disease, cell proliferation(+);apoptosis process(-); PMID 31668807
- BAX (BCL2 associated X, apoptosis regulator): Sepsis, apoptosis process(+);inflammatory response(+);NF-kB signaling pathway(+); PMID 33040826
- MET (MET proto-oncogene, receptor tyrosine kinase): Pancreatic neuroendocrine tumor, transcriptional regulation, cell proliferation(-); PMID 25565142
- FOXM1 (forkhead box M1): Osteosarcoma, cancer progression(+);cell proliferation(+);cell migration(+);cell invasion(+); PMID 30624782
- TERT (telomerase reverse transcriptase): Liver cancer, DNA methylation, cell proliferation(+); PMID 33256840
- RAC1 (Rac family small GTPase 1): Papillary thyroid carcinoma, interact with mRNA, cell migration(-);cell invasion(-); PMID 25997963
- MIR429 (microRNA 429): Lung cancer, histone modification, epithelial to mesenchymal transition(+); PMID 27852821
- MIR214 (microRNA 214): Ovarian cancer, sponge, chemoresistance(+); PMID 28175963
- NFE2L2 (NFE2 like bZIP transcription factor 2): Hepatic ischemia-reperfusion injury, ceRNA(miR-34a), hepatic function(+); PMID 28708282
- MIR184 (microRNA 184): Chronic myeloid leukemia, sponge, cell proliferation(-);cell metastasis(-); PMID 28653609
- SOX2 (SRY-box transcription factor 2): Idiopathic pulmonary fibrosis, cell differentiation(-); PMID 30185671
- SRGAP1 (SLIT-ROBO Rho GTPase activating protein 1): Hirschsprung's disease, cell migration(+);cell proliferation(+); PMID 29050236
- miR-181a: Gastric cancer, sponge, tumor malignant transformation(+);prognosis(-); PMID 30447342
- miR-149-3p: Chronic obstructive pulmonary disease, sponge, cell proliferation(-);apoptosis process(+);NF-kB signaling pathway(+); PMID 33365060
- MIR200C (microRNA 200c): Lung cancer, histone modification, epithelial to mesenchymal transition(+); PMID 27852821
- EGFR (epidermal growth factor receptor): Ovarian cancer, DNA methylation, cell proliferation(-);cell invasion(-);cell migration(-); PMID 31161607
- MIR96 (microRNA 96): Bladder urothelial carcinoma, cell proliferation(-);cell cycle(-);apoptosis process(+); PMID 30461333
- JAK2 (Janus kinase 2): Chronic myeloid leukemia, mediate protein interactions, JAK/STAT signaling pathway(-);cell proliferation(-);apoptosis process(+); PMID 30072211
- MIR494 (microRNA 494): Hemangioma, sponge, PTEN/PI3K/AKT signaling pathway(-);tumorigenesis(-); PMID 30562741
- MIR148A (microRNA 148a): Gastric cancer, sponge, tumor malignant transformation(+);prognosis(-); PMID 30447342
- MIR708 (microRNA 708): Colorectal cancer, sponge, cell proliferation(+);cell stemness(+); PMID 34934045
- ABCG2 (ATP binding cassette subfamily G member 2 (JR blood group)): Chronic myeloid leukemia, chemoresistance(+);cell proliferation(-);apoptosis process(+); PMID 28190319

Targets reported both ways (10):
- IL6 (interleukin 6): Chronic obstructive pulmonary disease, cell proliferation(-);apoptosis process(+); Temporal lobe epilepsy, PI3K/AKT/mTOR signaling pathway(-);apoptosis process(-);cell viability(+); PMID 33365060, 33149593
- BCL2 (BCL2 apoptosis regulator): Gastric cancer, ceRNA(miR-181), cancer progression(-);cell proliferation(-);cell migration(-);cell invasion(-); Renal cell carcinoma, apoptosis process(+);mitochondrial signaling pathway(+); Gastric cancer, ceRNA(miR-181a), cell proliferation(-);cell migration(-);cell invasion(-); Chronic obstructive pulmonary disease, cell proliferation(-);apoptosis process(+); Sepsis, apoptosis process(+);inflammatory response(+);NF-kB signaling pathway(+); PMID 26253106, 26223924, 32712234, 33365060, 33040826
- NOTCH1 (notch receptor 1): Osteosarcoma, cell growth(-);cell metastasis(-); Endometrial carcinoma, cell proliferation(-);Notch signaling pathway(-); PMID 29198132, 27470401
- TP53 (tumor protein p53): Breast cancer, cell growth(-);apoptosis process(+);cell proliferation(-);cell migration(-);cell invasion(-); Gastric cancer, cell proliferation(-);cell metastasis(-); Osteosarcoma, cell proliferation(-);cell invasion(-);apoptosis process(+); Non-small cell lung cancer, cell proliferation(-);apoptosis process(+); Hepatocellular carcinoma, interact with protein, tumor-suppressive function(+);cell proliferation(-);apoptosis process(+);cell growth(-); Liver fibrosis, apoptosis process(+);cell growth(-); Pancreatic cancer, chemosensitivity(+);cell proliferation(-); Lung cancer, chemosensitivity(-);WNT/beta-catenin signaling pathway(-); Cancer, transcriptional regulation, cell proliferation(-); Pituitary adenoma, tumor-suppressive function(+); Stroke, interact with protein, neuronal death(+); Epithelial ovarian cancer, cell proliferation(-);apoptosis process(+); Cardiovascular system disease, interact with protein, cell viability(-);cell migration(+);apoptosis process(+); Myocardial infarction, interact with protein, apoptosis process(+); Liver cancer, DNA methylation, cell proliferation(+); Lung cancer, apoptosis process(-); PMID 30556250, 27166155, 28975980, 29434890, 24098911, 26444285, 27432655, 25641194, 26992211, 25201080, 26850851, 26059239 and 8 more
- HES1 (hes family bHLH transcription factor 1): Endometrial carcinoma, cell proliferation(-);Notch signaling pathway(-); Idiopathic pulmonary fibrosis, cell differentiation(-); PMID 27470401, 30185671
- TNF (tumor necrosis factor): Acute renal injury, ceRNA(miR-199a-5p), apoptosis process(+); Chronic obstructive pulmonary disease, cell proliferation(-);apoptosis process(+); Temporal lobe epilepsy, PI3K/AKT/mTOR signaling pathway(-);apoptosis process(-);cell viability(+); Sepsis, apoptosis process(+);inflammatory response(+);NF-kB signaling pathway(+); PMID 30860638, 33365060, 33149593, 33040826
- Caspase3: Chronic obstructive pulmonary disease, cell proliferation(-);apoptosis process(+); Gallbladder cancer, cell proliferation(+);apoptosis process(-); PMID 33365060, 32633352
- MDM2 (MDM2 proto-oncogene): Osteosarcoma, cell proliferation(-);cell invasion(-);apoptosis process(+); Hepatocellular carcinoma, cell growth(-); PMID 29434890, 26992211
- CDH1 (cadherin 1): Breast cancer, ceRNA(miR-421), epithelial to mesenchymal transition(-); Esophagus squamous cell carcinoma, ceRNA(miR-9), cancer progression(+);prognosis(-); Lung cancer, histone modification, epithelial to mesenchymal transition(+); PMID 28463794, 28539329, 27852821
- MIR21 (microRNA 21): Chronic myeloid leukemia, epigenetic regulation;sponge, cell proliferation(-);apoptosis process(+); Gastric cancer, cell motility(+);epithelial to mesenchymal transition(-); Gastric cancer, expression regulation, epithelial to mesenchymal transition(-); Oral squamous cell carcinoma, sponge, cell proliferation(+);cell migration(+); Breast cancer, sponge, cell proliferation(+);glycolysis(+);apoptosis process(-);PI3K/AKT signaling pathway(-);tumorigenesis(+); PMID 29772439, 29749532, 32712234, 30556872, 30389444

Targets, other relation (5):
- EZH2 (enhancer of zeste 2 polycomb repressive complex 2 subunit): Lung cancer, interact with protein, epithelial to mesenchymal transition(+); Gallbladder cancer, epigenetic regulation, cell proliferation(-);cell invasion(-); Prostate cancer, interact with protein, cell viability(-);cell migration(+);cell invasion(+);tumorigenesis(-); PMID 27852821, 30282996, 31790140
- SMO (smoothened, frizzled class receptor): Liver fibrosis, interact with protein, epithelial to mesenchymal transition(-); PMID 30282972
- JARID2 (jumonji and AT-rich interaction domain containing 2): Lung cancer, interact with protein, epithelial to mesenchymal transition(+); PMID 27852821
- JUN (Jun proto-oncogene, AP-1 transcription factor subunit): Lung cancer, interact with protein, tumor malignant transformation(-); PMID 28263966
- DNMT1 (DNA methyltransferase 1): Hepatocellular carcinoma, interact with protein, cell proliferation(-);prognosis(+); PMID 25641194

Regulator (lncRNA or gene): MEG3 (maternally expressed 3)
